microRNA set: Sgcg
Species: Mus musculus
Database: miEAA, miRTarBase mature

microRNAs (1):
mmu-miR-1930-5p
